# PGRMC2

Organism: Homo sapiens
Source: miEAA, NPInter precursor

microRNAs (5):
hsa-mir-448, hsa-mir-181c, hsa-mir-107, hsa-mir-6807, hsa-mir-181d
